Organism: Homo sapiens
Source: Enrichr library Rummagene signatures
Set type: gene sets mined from supplementary tables of open-access papers
Resource: https://rummagene.com/

Labelled down (743):
A1BG, AACS, AAK1, AASDH, AASS, ABCA5, ABCB7, ABCF3, ABHD17A, ACLY, ACSF3, ACTR8, ADNP2, AFF3, AGL, AGPAT3, AHDC1, AK3, AKT1, AKT2, ALDH6A1, ALDOC, ALKBH7, ALS2, AMMECR1L,
ANKHD1, ANKHD1-EIF4EBP3, ANKRD13C, ANKRD17, ANKRD42, AP1G2, AP2A2, AP4E1, AP4S1, APC2, APEH, API5, AQR, ARFGAP2, ARHGAP17, ARHGAP31, ARHGAP8, ARHGEF6, ARHGEF7, ARID1B, ARID2, ARMCX4, ARMH3, AS3MT, ASB14,
ASTN2, ATAT1, ATF5, ATG2B, ATP10D, ATP1A1, ATP2B1, ATP8A1, ATXN1L, ATXN2, ATXN2L, ATXN7L3B, AXIN1, BACE2, BAG5, BAHD1, BANK1, BAZ1B, BBS5, BCR, BHLHE40, BIRC6, BLK, BLTP2, BMP8A,
BMP8B, BNIP3, BRAT1, BRD1, BTAF1, BTBD9, BTRC, CAMSAP1, CAPRIN2, CARD9, CARM1, CASS4, CBFB, CC2D1B, CCDC122, CCDC157, CCDC91, CCNJ, CCR3, CD19, CD40, CDC42SE2, CDK13, CDYL, CENATAC,
CENPB, CEP104, CEP120, CEP68, CERK, CES2, CHD4, CHD9, CHM, CHRAC1, CHRM3, CHST7, CHTF8, CILK1, CKB, CLEC10A, CLEC16A, CMTM8, CNOT1, CNTN4, COG7, CRACR2A, CRAMP1, CREBL2, CRTC3,
CRX, CS, CSNK2A2, CSTF2T, CTBP1, CTCF, CTPS2, CUL5, CXADR, CXCR5, CYB561D1, CYFIP2, DAAM1, DAPK1, DAZAP1, DCAF5, DCAF7, DCTN1, DCTN5, DCUN1D2, DDB1, DDX46, DENND4A, DENND6A, DERPC,
DHX9, DIP2A, DIS3, DLST, DMWD, DMXL1, DNAH11, DNAJC16, DNAJC21, DNAJC27, DNMBP, DNMT3A, DPP9, DSG3, DSTYK, DTWD2, DTX4, DUSP16, DYM, DYNC1H1, EBF1, EDC3, EEA1, EEF1A1, EEF1A1P5,
EEF1D, EFCAB14, EFTUD2, EHMT1, EIF3A, EIF3B, EIF4ENIF1, EIF5A2, EMC10, EML3, EMSY, EPN2, EPPK1, ERC1, ERCC5, ERCC6L2, ERMP1, EVI5L, EXOC2, EXOC3, EXOC4, EZR, FAM13B, FAM161B, FAM168B,
FAM20B, FASN, FBRSL1, FBXO45, FBXW11, FCF1, FCRL1, FCRL2, FCRLA, FKRP, FLNA, FLNB, FNBP1, FOXJ2, FOXJ3, FOXK1, FRS2, FTSJ3, FUBP1, FUBP3, FUS, GALNT11, GALNT6, GANAB, GATAD1,
GBF1, GDF11, GLUD1, GLUD2, GNA12, GNB5, GNE, GNL3L, GNPTAB, GOLGA3, GON4L, GPATCH8, GPRIN3, GREB1, GRIP1, GRK3, GTF2IRD2, GTF2IRD2B, HACD2, HCFC1, HCST, HDAC1, HDAC6, HDAC9, HECTD1,
HECTD4, HERC1, HERC2, HIRA, HMBOX1, HNRNPL, HNRNPM, HNRNPUL1, HNRNPUL2, HOMEZ, HPS5, HS6ST1, HTT, HUWE1, IARS2, ICAM4, ICE1, IFT122, IFT88, IKBKB, IKZF1, IL17RD, IL18BP, IL2RA, INCENP,
INTS1, INVS, IRF2BP1, ITPR1, JAK1, KANSL1, KCNK6, KDM4C, KDM5C, KHDRBS1, KHSRP, KIAA0586, KIAA1191, KIF16B, KIF3B, KLF2, KSR1, L1TD1, L3MBTL3, LATS1, LDB1, LDHAL6A, LDHAL6B, LDLRAD4, LENG8,
LENG9, LIMK1, LIN7C, LINS1, LLGL1, LMBRD2, LNPEP, LNX2, LPCAT1, LRCH1, LRCH3, LRP1, LRRC37A, LRRC37A2, LRRC37A3, LRRC37B, LRRC8C, LTN1, LY6G5B, LY75, LY75-CD302, MACF1, MAL, MAN2B1, MAN2B2,
MAP2K7, MAP3K12, MAP4, MAPK8, MAPK8IP3, MAST4, MAT2A, MAVS, MBLAC1, MCM3AP, MCOLN2, MDM4, MED1, MED10, MED14, MED22, METTL8, MFHAS1, MGAT4A, MGAT5, MINK1, MLLT10, MMEL1, MOSMO, MRC2,
MRGPRX2, MRGPRX3, MS4A1, MS4A7, MSH6, MSMP, MTA2, MTHFR, MTHFSD, MTMR12, MTMR7, MTMR9, MXD4, MYO1E, MYO1G, NADK2, NAGS, NBEAL1, NCAPD2, NCEH1, NCOR2, NEB, NEURL4, NFIC, NFRKB,
NFXL1, NIBAN3, NIPAL2, NKG7, NLN, NNT, NOTCH4, NPHP3, NPHP4, NR2C2, NSUN2, NUDT13, NUDT3, NUTM2A, NUTM2B, NUTM2D, NUTM2E, NUTM2F, NUTM2G, OGDH, OPRM1, OSBP, P2RX7, PABPC1, PABPC3,
PACS1, PAX5, PAXIP1, PBRM1, PCDH11X, PCDH11Y, PCM1, PCMTD2, PCNX4, PCSK1N, PDE6G, PDK2, PDP1, PDPR, PDS5A, PDSS2, PDXDC1, PDXDC2P, PDZD2, PDZK1IP1, PELI3, PEX5, PHACTR4, PHF13, PIBF1,
PIGN, PIGQ, PIK3R1, PIK3R2, PIK3R4, PIK3R6, PIKFYVE, PIP5K1C, PITPNM1, PITRM1, PKD2, PKD2L2, PKIB, PLAGL2, PLCB2, PLEKHG1, PLEKHG2, PLEKHM2, PLOD3, PLXND1, POGZ, POLR2B, POM121, POM121B, POM121C,
POMT2, PPARD, PPP2R2D, PPP4R3A, PPP4R3B, PPTC7, PRDM4, PRICKLE1, PRR5, PSKH1, PTGR3, PTPN9, PUM1, PVR, QSOX2, RAB12, RAB15, RAB29, RAB3B, RABGAP1, RABL3, RAD54L2, RALGAPB, RALGDS, RALGPS1,
RANBP2, RANBP6, RAPGEF1, RAPGEF6, RASAL3, RBAK, RBL2, RBM12B, RECQL5, RETREG3, REV1, REXO1, RFC1, RFX1, RHBDD1, RHOBTB3, RIF1, RIPOR1, RNF38, RNF4, RNGTT, RNPEPL1, RPL27A, RPL30, RPL37,
RPL38, RPL7L1, RPLP1, RPRD1B, RPRD2, RPS11, RPS12, RPS20, RPS21, RPS23, RPS25, RPS27, RPS27A, RPS29, RPS6, RPS8, RREB1, S1PR1, SAP130, SART3, SAV1, SCAF8, SCAI, SCAMP4, SCRIB,
SDE2, SDHAF4, SEC23IP, SELENON, SEMA3E, SENP3, SERPINB9, SETD1A, SFMBT1, SFSWAP, SGSM3, SH2B3, SHISA4, SHISA9, SIDT2, SINHCAF, SKI, SLC11A2, SLC13A4, SLC18B1, SLC25A38, SLC26A11, SLC26A2, SLC35B4, SLC35E1,
SLC39A13, SLC39A4, SLC43A1, SLC46A2, SLC4A2, SLC7A6OS, SLF2, SMARCA2, SMARCAL1, SMARCC1, SMARCC2, SMC1A, SMURF1, SNX24, SNX30, SNX9, SPIB, SPTBN1, SRCAP, SREBF2, SRRM2, SRRT, SRSF5, SSBP3, STAMBPL1,
STEAP2, STK10, STK11IP, STK24, SUFU, SULF2, SUN2, SUPT5H, SWAP70, SYNE2, SYNE3, SZT2, TAF1, TAF1L, TAF2, TAGLN, TATDN2, TBC1D22A, TBC1D5, TBC1D9, TBCCD1, TBCD, TBX19, TCEANC2, TECPR1,
TEP1, TEX261, TFCP2, TGFBI, THAP11, THOC2, TMEM102, TMEM168, TMEM170A, TMEM181, TMEM218, TMEM38B, TMPPE, TNF, TNFRSF10A, TNFRSF10B, TNFRSF10C, TNFRSF10D, TNFRSF8, TNFRSF9, TNKS, TNPO2, TNRC6B, TOP1MT, TOP2B,
TOP3B, TP53BP1, TRAF3, TRAF3IP3, TRAPPC10, TRAPPC11, TRAPPC12, TRAPPC9, TRERF1, TRIM66, TRRAP, TSC1, TSC2, TTC13, TTL, TTYH3, TUT4, TXNDC16, UBA52, UBAP2L, UBE3A, UBE3C, UBN2, UBR3, UCP2,
UFL1, USP31, USP47, UTP14A, UTP14C, VASH1, VGLL4, VHL, VILL, VIRMA, VPS11, VPS13D, VPS35L, VPS36, VPS41, VPS50, VPS52, VPS53, VSTM4, WASL, WDCP, WDR11, WDR19, WDR35, WDR44,
WHAMM, XKR9, XYLT1, YEATS2, YES1, YTHDF1, YY1AP1, ZBTB11, ZBTB20, ZBTB3, ZBTB33, ZBTB35, ZBTB38, ZBTB6, ZBTB7A, ZCCHC8, ZDHHC21, ZFAND4, ZFAT, ZFHX3, ZFTRAF1, ZMAT3, ZMYM1, ZMYM6, ZNF117,
ZNF169, ZNF236, ZNF25, ZNF260, ZNF268, ZNF318, ZNF335, ZNF398, ZNF414, ZNF426, ZNF436, ZNF451, ZNF471, ZNF473, ZNF484, ZNF486, ZNF490, ZNF506, ZNF507, ZNF526, ZNF595, ZNF605, ZNF629, ZNF639, ZNF668,
ZNF679, ZNF7, ZNF708, ZNF710, ZNF716, ZNF718, ZNF722, ZNF726, ZNF728, ZNF732, ZNF735, ZNF800, ZNF879, ZNF880, ZNF90, ZNRF2, ZSWIM9, ZZEF1

Gene list: PMC9702864-12985 2022 1930 MOESM3 ESM.xlsx-only Covid Down-Gene Id
Study: PMC9702864
